Compound: ERGONOVINE MALEATE
Species: Homo sapiens
Database: Probes & Drugs

Targets (6):
- HSD17B10 (hydroxysteroid 17-beta dehydrogenase 10): biochemical pActivity 4.5
- RORC (RAR related orphan receptor C): biochemical pActivity 5.25
- ALDH1A1 (aldehyde dehydrogenase 1 family member A1): biochemical pActivity 4.5
- HPGD (15-hydroxyprostaglandin dehydrogenase): biochemical pActivity 4.5
- MAPT (microtubule associated protein tau): biochemical pActivity 4.55
- KDM4E (lysine demethylase 4E): biochemical pActivity 4.5
